Organism: Sus scrofa
Source: Gene Ontology annotations
Aspect: biological process
Evidence codes: IBA biological aspect of ancestor; IEA electronic annotation

Genes annotated directly (1):
- DUT (deoxyuridine triphosphatase): involved in, IEA; IBA

GO term: dUTP catabolic process
The chemical reactions and pathways resulting in the breakdown of dUTP, deoxyuridine (5'-)triphosphate.
Identifier: GO:0046081
Synonyms: dUTP breakdown; dUTP catabolism; dUTP degradation
Parent terms: is a deoxyribonucleoside triphosphate catabolic process; is a pyrimidine deoxyribonucleoside triphosphate catabolic process; is a pyrimidine deoxyribonucleotide catabolic process; is a dUTP metabolic process
